# X-linked hypophosphatemic rickets

Organism: Caenorhabditis elegans
Source: Alliance of Genome Resources disease annotations
Evidence codes: IEA electronic annotation

A rickets that has material basis in X-linked mutations in the PHEX gene that lead to increased circulating levels of FGF-23, a phosphate-regulating hormone (phosphatonin), that leads to reduced renal phosphate reabsorption and consequently abnormal bone mineralization.

Associated genes (3):
- famk-1 (Extracellular serine/threonine protein kinase CeFam20): marker via orthology, IEA based on FAM20C (Hsa)
- let-756 (Protein let-756): implicated via orthology, IEA based on FGF2 (Hsa)
- nep-2 (Neprilysin-2): implicated via orthology, IEA based on PHEX (Hsa), Phex (Mmu)

Identifier: DOID:0050445
Synonyms: FAMILIAL X-LINKED HYPOPHOSPHATEMIC VITAMIN D REFRACTORY RICKETS; XLH; XLHR; X-linked dominant hypophosphatemic rickets; X-linked hypophosphatemia; X-linked vitamin D resistant rickets
Parent terms: is a X-linked dominant disease; is a Familial Hypophosphatemic Rickets
